PMC7068695-Supplementary Data6.xls-up Cancer Vs inflammation-Unnamed 13
Homo sapiens, Enrichr library Rummagene signatures

Study: PMC7068695
Set type: gene sets mined from supplementary tables of open-access papers
Resource: https://rummagene.com/

Labelled up (20):
- AIG1 (androgen induced 1)
- ARID1B (AT-rich interaction domain 1B)
- CAPNS1 (calpain small subunit 1)
- CASTOR2 (cytosolic arginine sensor for mTORC1 subunit 2)
- CASTOR3P (CASTOR family member 3, pseudogene)
- CRIM1 (cysteine rich transmembrane BMP regulator 1)
- CTPS1 (CTP synthase 1)
- DHX33 (DEAH-box helicase 33)
- FLI1 (Fli-1 proto-oncogene, ETS transcription factor)
- FOXO1 (forkhead box O1)
- GAK (cyclin G associated kinase)
- NOMO1 (NODAL modulator 1)
- NOMO2 (NODAL modulator 2)
- NOMO3 (NODAL modulator 3)
- PCNX2 (pecanex 2)
- PRRX1 (paired related homeobox 1)
- RAB11FIP1 (RAB11 family interacting protein 1)
- SAP130 (Sin3A associated protein 130)
- UBE2D2 (ubiquitin conjugating enzyme E2 D2)
- ZMYM4 (zinc finger MYM-type containing 4)
